# HP_UNUSUAL_CNS_INFECTION

Organism: Homo sapiens
Source: MSigDB 2026.2.Hs, Human Phenotype Ontology

Unusual CNS infection. Increased susceptibility to infections of the central nervous system, as manifested by recurrent, severe, or invasive infections involving the brain, meninges, or spinal cord. This can include infections caused by opportunistic or atypical pathogens, or common pathogens presenting with unusual severity or in anatomical locations. []

Members (124):
- ERAP1 (endoplasmic reticulum aminopeptidase 1)
- CFB (complement factor B)
- CYBB (cytochrome b-245 beta chain)
- TRAF3 (TNF receptor associated factor 3)
- NCKAP1L (NCK associated protein 1 like)
- SLC35C1 (solute carrier family 35 member C1)
- JAM2 (junctional adhesion molecule 2)
- SPI1 (Spi-1 proto-oncogene)
- CIITA (class II major histocompatibility complex transactivator)
- PRF1 (perforin 1)
- CD27 (CD27 molecule)
- L2HGDH (L-2-hydroxyglutarate dehydrogenase)
- C8A (complement C8 alpha chain)
- PAN2 (poly(A) specific ribonuclease subunit PAN2)
- IRAK4 (interleukin 1 receptor associated kinase 4)
- NLRP3 (NLR family pyrin domain containing 3)
- C8B (complement C8 beta chain)
- BTK (Bruton tyrosine kinase)
- CD4 (CD4 molecule)
- PIK3CD (phosphatidylinositol-4,5-bisphosphate 3-kinase catalytic subunit delta)
- CTLA4 (cytotoxic T-lymphocyte associated protein 4)
- VANGL1 (VANGL planar cell polarity protein 1)
- STXBP2 (syntaxin binding protein 2)
- TICAM1 (TIR domain containing adaptor molecule 1)
- HLA-DPB1 (major histocompatibility complex, class II, DP beta 1)
- DNASE1L3 (deoxyribonuclease 1L3)
- IGHM (immunoglobulin heavy constant mu)
- LBR (lamin B receptor)
- NCF1 (neutrophil cytosolic factor 1)
- HLA-DPA1 (major histocompatibility complex, class II, DP alpha 1)
- BCL10 (BCL10 immune signaling adaptor)
- RRP12 (ribosomal RNA processing 12 homolog)
- IL7 (interleukin 7)
- C1QC (complement C1q C chain)
- SPINK5 (serine peptidase inhibitor Kazal type 5)
- NOTCH3 (notch receptor 3)
- CD40LG (CD40 ligand)
- BCL6 (BCL6 transcription repressor)
- PDGFRB (platelet derived growth factor receptor beta)
- NDE1 (nudE neurodevelopment protein 1)
- MYD88 (MYD88 innate immune signal transduction adaptor)
- COPZ1 (coat protein complex I subunit zeta 1)
- NCF4 (neutrophil cytosolic factor 4)
- TLR4 (toll like receptor 4)
- CARD9 (caspase recruitment domain family member 9)
- CR2 (complement C3d receptor 2)
- XIAP (X-linked inhibitor of apoptosis)
- NCF2 (neutrophil cytosolic factor 2)
- CD19 (CD19 molecule)
- STAT1 (signal transducer and activator of transcription 1)
- TFRC (transferrin receptor)
- MNX1 (motor neuron and pancreas homeobox 1)
- TCF3 (transcription factor 3)
- JAK3 (Janus kinase 3)
- IL2RG (interleukin 2 receptor subunit gamma)
- FOXP3 (forkhead box P3)
- HLA-DRB1 (major histocompatibility complex, class II, DR beta 1)
- ICOS (inducible T cell costimulator)
- FCGR3B (Fc gamma receptor IIIb)
- ENG (endoglin)
- RAG1 (recombination activating 1)
- TOP2B (DNA topoisomerase II beta)
- FDXR (ferredoxin reductase)
- ARPC1B (actin related protein 2/3 complex subunit 1B)
- MEFV (MEFV innate immunity regulator, pyrin)
- UNC93B1 (unc-93B1 regulator of TLR signaling)
- SLC20A2 (solute carrier family 20 member 2)
- UNC13D (unc-13 homolog D)
- TMEM70 (transmembrane protein 70)
- STX11 (syntaxin 11)
- IL12A-AS1 (IL12A antisense RNA 1)
- CFI (complement factor I)
- RAG2 (recombination activating 2)
- HLA-B (major histocompatibility complex, class I, B)
- C4A (complement C4A (Chido/Rodgers blood group))
- UBAC2 (UBA domain containing 2)
- IFNGR1 (interferon gamma receptor 1)
- BCL2 (BCL2 apoptosis regulator)
- SLC6A19 (solute carrier family 6 member 19)
- MRTFA (myocardin related transcription factor A)
- FOXN1 (forkhead box N1)
- IL23R (interleukin 23 receptor)
- KLRC4 (killer cell lectin like receptor C4)
- PRTN3 (proteinase 3)
- FAS (Fas cell surface death receptor)
- NLRC4 (NLR family CARD domain containing 4)
- ATRX (ATRX chromatin remodeler)
- P4HA2 (prolyl 4-hydroxylase subunit alpha 2)
- IKBKG (inhibitor of nuclear factor kappa B kinase regulatory subunit gamma)
- CD79B (CD79b molecule)
- FGFR3 (fibroblast growth factor receptor 3)
- PDGFB (platelet derived growth factor subunit B)
- CYBA (cytochrome b-245 alpha chain)
- IRF4 (interferon regulatory factor 4)
- SNORA31 (small nucleolar RNA, H/ACA box 31)
- TBK1 (TANK binding kinase 1)
- PTPN22 (protein tyrosine phosphatase non-receptor type 22)
- CD79A (CD79a molecule)
- IL10 (interleukin 10)
- WAS (WASP actin nucleation promoting factor)
- XPR1 (xenotropic and polytropic retrovirus receptor 1)
- STAT4 (signal transducer and activator of transcription 4)
- LRRC8A (leucine rich repeat containing 8 VRAC subunit A)
- IL12A (interleukin 12A)
- IGLL1 (immunoglobulin lambda like polypeptide 1)
- CMPK2 (cytidine/uridine monophosphate kinase 2)
- ITPR3 (inositol 1,4,5-trisphosphate receptor type 3)
- DCLRE1C (DNA cross-link repair 1C)
- HYOU1 (hypoxia up-regulated 1)
- IRF3 (interferon regulatory factor 3)
- NAA60 (N-alpha-acetyltransferase 60, NatF catalytic subunit)
- CCR1 (C-C motif chemokine receptor 1)
- TNFRSF13B (TNF receptor superfamily member 13B)
- CLTRN (collectrin, amino acid transport regulator)
- ACVRL1 (activin A receptor like type 1)
- CXCR4 (C-X-C motif chemokine receptor 4)
- TNFRSF13C (TNF receptor superfamily member 13C)
- DBR1 (debranching RNA lariats 1)
- CYBC1 (cytochrome b-245 chaperone 1)
- SH2D1A (SH2 domain containing 1A)
- MYORG (myogenesis regulating glycosidase)
- BLNK (B cell linker)
- PIK3R1 (phosphoinositide-3-kinase regulatory subunit 1)
- TLR3 (toll like receptor 3)

Exact source: HP:0011450
